Organism: Mus musculus
Source: Gene Ontology annotations
Aspect: biological process
Evidence codes: IEA electronic annotation; ISO sequence orthology; ISS sequence or structural similarity

Genes annotated directly (2):
- Sqor: involved in, ISS; IEA; ISO
- Ethe1 (ethylmalonic encephalopathy 1): involved in, ISS; IEA; ISO

GO term: sulfide oxidation
The chemical reactions and pathways resulting in the conversion of sufide to sulfite or sulfate.
Identifier: GO:0019418
Synonyms: hydrogen sulfide catabolic process; sulphide oxidation
Parent terms: is a sulfur compound metabolic process
